Gene list: HP_INFECTION_RELATED_SEIZURE
Species: Homo sapiens
Database: MSigDB 2026.2.Hs, Human Phenotype Ontology
Description: Infection-related seizure. Seizure associated with a presumed or proven infection (excluding infection of the central nervous system) or inflammatory state without an alternative precipitant such as metabolic derangement, and regardless of the presence or absence of a fever. [PMID:28276060]
Exact source: HP:0032892

Members (173):
MAF, MT-TK, TBC1D24, PIGA, ALDH4A1, TSEN34, CAMK2A, PPP2R5C, RSRC1, TRIM8, CLCN2, AGO1, CHD2, WDR11, SETBP1, SLC35C1, NAV3, CASR, JKAMP, GABRA1, GNAO1, FBXO28, GALC, SCN3A, RHOBTB2,
INPP4A, KCNA2, ERLIN2, APP, GABRG2, STX1B, THUMPD1, HNRNPR, BCKDK, LMNB1, ADGRV1, CDKL5, HMBS, PCDH19, NEUROD2, FAR1, NPRL2, CILK1, LRRC7, DPYD, PIGH, TRIT1, GTF3C3, CPA6, HCN2,
ZFHX3, KCTD7, SCN9A, AASS, DNMT3A, AP2M1, PGBD5, SRPX2, RNU5B-1, ADORA2A, SIK1, SLC25A12, CACNB4, AUH, PAN2, SPOUT1, MVK, NEXMIF, ATP6V1A, GAMT, KCNQ2, GATM, ABHD16A, UGGT1, SLC2A1,
CPLX1, PIGP, GPT2, ASXL2, TSEN15, SLC44A1, HS6ST2, HERC2, SLC12A5, UNC13A, MBD5, DYRK1A, WAC, TBCD, PSMB9, AMFR, NOTCH3, DEPDC5, NFIX, PNKP, GRIN2A, SYNGAP1, WDR26, SCN1B, KMT5B,
TSEN54, GABRD, SCN8A, JRK, YWHAZ, CACNA1A, EMC10, AP4S1, FDXR, DPP9, GLS, SCN2A, GRM7, KCNA1, MSL2, SPTAN1, GON4L, PIGQ, CEP85L, FGF13, VPS11, LGI1, ARX, CACNA1H, EFHC1,
UBR5, PEPD, HIVEP2, PGAP2, ATP1A2, TAF4, PTH1R, CACNA1E, RNU2-2, RFX5, GNB1, DTYMK, RFX7, KDM6B, RPL10, NPRL3, SCN1A, CRELD1, SLC13A3, KCNJ6, GABRA3, GABRB3, RNU12, OTUD7A, SEPSECS,
ATP6V0C, GRIA2, CASK, TSEN2, TMEM63B, ACADM, COG4, PRRT2, GRIN1, SLC32A1, DMXL2, HCN1, MBOAT7, KCNQ3, CHD8, POGZ, SPTBN1, CNKSR2, SDHB, EHMT1, SLC25A22, SATB2, SLC6A1
